Diastrophic dysplasia
Homo sapiens, Enrichr library Rare Diseases AutoRIF ARCHS4 Predictions

Set type: genes associated with a disease
Resource: https://amp.pharm.mssm.edu/geneshot/

Genes (200):
NUCB1 ITIH2 SERPINF2 DNM2 MGAT4B TFE3 SLC38A10 PLEKHM2 ARHGEF11 LRP10 BPIFB2 OSMR ALB ACADVL CHPF2 TGOLN2 MAN2B1 LAMP1 ISY1-RAB43 ARHGEF10L GRN SERPINA3 PXDC1 MOGS IL13RA1
FN1 UGT2B10 ALDH4A1 ITGB5 GAA TMEM259 ASGR1 FABP1 SH3PXD2A PROC DUSP9 CP MXRA8 BCL3 EMILIN1 SNX9 LAMB1 SEC61A1 LAMB2 PLXNB2 SERPING1 LGALS3BP TBC1D9B CFB ERF
FURIN PNPLA6 OAF CTSA MMP14 TBC1D2B TF ZDHHC5 SBNO2 NOMO1 FOSL2 CDC42EP1 SPHK1 SLCO2B1 TNS2 SDF4 SLC39A7 MYO1C C2orf72 CLCN7 CHPF INF2 GAK CD151 MINK1
SPSB1 C1RL TMEM214 C4B_2 NIBAN2 SERPINA7 SLC38A3 TMBIM1 IGFBP1 SERPINA11 LASP1 TOM1 LMNA SERPIND1 NAGLU TNFRSF1A ITIH3 FCGRT SLC39A14 RRBP1 HDLBP COL27A1 MAPKAPK2 ABCD1 GNS
APOH TMEM63B SLC16A3 H6PD SORBS3 C4B EPAS1 CHMP4B APOB APOC4-APOC2 OGFR C1S SERPINA1 LRP5 POR HNMT MVP KHNYN FMO5 FTCD TJP2 AGT FKBP10 NID1 ZSWIM8
ATRN CYP27A1 SNX33 NBL1 SERPINA5 MST1P2 WDR81 PPARD HNF4A P4HB SRC HPN PRODH2 CD81 ENG MST1 C4A C3 SERPINF1 F7 ARFGAP1 NDST1 GSN CRLF1 FAM20C
MGAT1 RUSF1 COL18A1 CFI F11 GPC3 FGL1 SELENOP GJB1 TMEM127 C2 EFEMP2 EPS8L2 TSPAN4 A2M PAH AHSG CTDSP1 HGD CYB5R3 CYFIP1 TAOK2 PLOD3 AGFG2 RP11-903H12.5
FGA PLOD1 TGFBR2 SLC12A4 NOMO2 SEMA4G C1QC FNDC3B TIMP2 APOM AMBP TNS3 F2 GLUD1 F5 LRP1 IGF2R CTSZ SURF4 TPCN1 TM9SF4 KIAA2013 C1R KIFC3 ASGR2
